nuclear mRNA surveillance of mRNA 3'-end processing
Nakaseomyces glabratus CBS 138, Gene Ontology annotations

The set of processes involved in identifying and degrading mRNAs with incorrectly formed 3'-ends within the nucleus.

Identifier: GO:0071031
Synonyms: nuclear mRNA catabolic process of mRNA with aberrant 3'-ends; nuclear mRNA quality control of mRNAs with aberrant 3'-ends
Parent terms: is a nuclear mRNA surveillance
Aspect: biological process
Evidence codes: IEA electronic annotation

Genes annotated directly (2):
- CAGL0G09317g: acts upstream of or within, IEA
- CAGL0H04411g: acts upstream of or within, IEA
